Organism: Homo sapiens
Source: Rat Genome Database disease ontology annotations
Evidence codes: ISO sequence orthology

Genes annotated directly (3):
- H19 (H19 imprinted maternally expressed transcript): ameliorates, ISO PMID:30843379
- MIR17 (microRNA 17): ameliorates, ISO PMID:30843379
- MIR130A (microRNA 130a): ameliorates, ISO PMID:30843379

Disease: heart cancer
A cardiovascular cancer located in the heart.
Identifier: DOID:117
Synonyms: cardiac cancer; cardiac cancers; heart cancers; malignant cardiac tumor; malignant neoplasm of heart
Parent terms: is a cardiovascular cancer; is a thoracic cancer; is a Heart Neoplasms
